Organism: Homo sapiens
Source: Harmonizome dataset Achilles Cell Line Gene Essentiality Profiles
Set type: cell line
Association: gene-cell line associations by sensitivity of cell line to gene knockdown
Measurement: relative cell proliferation

Increased fitness (259):
MTMR1, CDS1, LOC652119, CTNNBL1, CCNE2, DGKA, LAMA2, LENG8, ATP12A, ADAM12, TIPE2, ZNF701, TNIP1, CPT1B, KRTAP5-2, KRT1, IRF8, NHERF2, LGR6, PEG3, SYT15, SMARCB1, CPPED1, PARP16, ZBTB3,
OR7C2, GABRR3, ATP2C1, AASDHPPT, SCARA3, BRIP1, RAPGEF4, ZNF154, HTR2B, PRCP, UBL3, C5, GFUS, KLHL4, FOXM1, PGRMC2, PPM1D, TRPM3, APAF1, SLC10A6, KNDC1, SMPD1, HCFC2, PAQR8, MORF4L1,
RPS29, LY75-CD302, RPS6KB1, PCSK9, TFPI, TRIP10, PLXNA3, PAQR3, TREML2, BCL9L, TUBB8, ARHGEF15, NME3, DDX3X, KCNK10, OR7G2, CCL14, JMJD1C, POLR1B, KRTAP10-5, CTSB, GMIP, ADCYAP1R1, BOK, SETBP1,
DNAH5, INKA2, SERPINA12, GAPDH, TMEFF2, PTGR2, CNOT4, ZNF222, MFN1, MDK, TMED3, SNRPB2, PIP5KL1, PCDH11Y, HSD17B11, NAPA, FOXB1, TOM1, AANAT, EIF4G1, OTUB2, TPK1, GPR183, OXCT1, PDP1,
PXK, ADGRG5, APBB1, STK17A, ADGRL2, KDM5D, OGFR, ALG6, TXNDC5, ZNF721, PITPNM1, PLA2G6, ZWILCH, ADPRHL1, LSM7, IGFBP6, ATP1A3, AKNA, RASSF2, CDH7, MYH7, CDH3, GABRQ, APOO, ZNF600,
PRICKLE4, EIF2AK2, ADD1, MMP28, ARHGEF25, HLA-DQB2, EFHD1, WFIKKN2, INHBA, SLC25A4, SLITRK4, CTR9, ZCCHC9, FXYD1, SPATA8, ZNF623, ITGB3BP, DLL3, ZKSCAN4, SRSF4, PCDHA8, EFCAB3, GTF2IRD1, GALNT7, ZNF521,
DLK2, ANKRD49, ZMYM1, PHOX2A, ZNF227, RECQL4, RGS18, NFATC3, KCNJ5-AS1, MMP13, FFAR3, ABCB9, EBF2, SNRPA1, SLC7A2, CHID1, POU4F3, KAT2B, DGKH, GPR143, RASGRP2, CAMK4, SSH3, MS4A4A, FN3K,
NME1-NME2, ATP6V1C2, EIF4A1, MICAL2, TAS2R38, ATP5MC3, POFUT2, RPS25, ATF4, RLF, ILF3, COL8A1, ZFX, DNASE2B, STX19, CYP51A1, MTM1, CERS5, GUCA1A, GNAT1, DTX3L, OCM, POLDIP3, QDPR, CDH20,
EFNA2, CLN8, TMPRSS5, MMP14, RPS11, MAPK14, S100A7A, MDM2, ZNF672, TAS2R10, VRK3, EIF6, ALDH9A1, FER, DEGS2, TMED6, SLC30A9, ST7, ARHGAP26, DIAPH2, ZNF433, XPR1, ZNF611, PCDHB14, FCRL5,
LAPTM4A, PLA2G4B, NECTIN4, GJB1, GTF2A1L, NKIRAS2, MAP3K8, ONECUT1, ARHGEF1, EIF3H, GSR, NFAT5, UGT2A1, CALML4, UHRF2, GMPR, TSLP, CCL19, KAT2A, ABCA7, FMNL1, PARP14, RHOT2, PLA2G2E, DDHD2,
CETP, MCM6, SPSB1, PTPRCAP, SLC16A5, ELMO3, SIX6, SRPRA, EMD

Decreased fitness (255):
OAT, THADA, CLEC4D, SLC25A13, IGFBP5, ALDH3B2, SLC9A5, RCOR3, OR8S1, CALCR, ZNF581, HNRNPAB, SLCO1B7, ADAMTS10, KCNJ9, DHRS4L2, NR1H2, TSC22D2, SERHL, HADHB, CYP4A22, MYLIP, PTDSS1, PPP2CA, CD59,
RFC1, DHX58, SP4, CHRD, GCNT2, KCTD8, SOX9, ALG1, GNPAT, MICAL3, PPIE, ADIPOR1, GUCY2C, GPR75, TPTE, KCNA1, FAT2, LYAR, M6PR, PPT2, SYNJ2, APLP1, MAP3K11, BMPR1A, DTNB,
SNW1, CABLES1, SLC12A5, ABCA6, RAP1B, DHRS4L1, LIMS1, ENTPD2, CKS2, ZNF174, CX3CR1, KHSRP, ADARB2, H2AC4, OR56B1, TNFSF13B, DHRS4, LDHA, INS-IGF2, ZNF322, PTBP1, TBX3, OTX2, BRAF, CTCF,
ELP3, HOXB6, HS6ST2, PLA2G4C, PLAGL1, NR1H3, PPP1R16A, ZNF624, CABP4, H2AC15, ALG1L2, BCL7A, NEIL2, PAK5, HMMR, SF3A3, CLEC3B, RPL5, PGK2, GPRC5C, ENTPD3, BNC2, SAG, ZNF273, ICOS,
GJA4, CD4, BTF3, GATAD2A, ZMAT2, ALPG, HNRNPU, RDH10, RBBP6, NFATC2, HLA-DRB3, HLA-DRB1, ABHD13, LIG1, IL2RB, MDH1, IFNA17, COPS8, YAP1, CACNG2, B3GNT4, ZNF462, PSMD12, ACO2, SLC4A8,
ZNF239, MAPK1, CPA1, PRKD3, PSMD4, PHF3, DTX2, PDE1A, OR1S1, ATP6V1B2, CTRL, SERTAD3, DUSP18, POT1, FETUB, TMPRSS11D, DLAT, IRX5, P2RY13, PSMC1, NDUFB8, BCL2L1, IGFBP4, IL7R, ZFHX3,
ADK, PRKCQ, OAZ1, MNAT1, PSMB2, COX10, RTEL1-TNFRSF6B, E2F3, USP30, EMX2, PTPRN2, HIC1, GYS2, MITF, RPRD1A, P3H2, FKBP1A, GTF3C3, PHKG1, CSGALNACT1, RAB1B, TRAFD1, PAFAH1B1, RAC1, ZNF138,
CNDP2, GRAP, SLC6A7, DDR2, IRAG2, PITX3, CKM, HMOX2, GFOD1, PDE4DIP, EIF2B3, UBE3B, RPL34, PVR, FUT6, PHF1, POR, SLC18A2, RSPO3, CYP2A6, TRIM63, ZZEF1, SKIL, HIVEP1, TRPM6,
EPC1, RHOG, POU3F4, H2AC16, HPR, ZSCAN4, UGT2B17, SIRPA, TUBD1, PKN3, NRL, ZNF407, GPR27, G3BP2, DPP9, GRIN1, KDM3B, SAFB, HOXA10, ZIK1, DRD3, NDUFS1, UBAC2, SLC39A13, MC5R,
TNFAIP8L2-SCNM1, SSTR1, CHRNG, NR3C2, NDST3, RGS17, MLH1, NOS2, MMP27, BTF3L4, H2AC11, COX11, AKR1B1, CPM, IMMP1L, ZFYVE16, DEFA3, CCT2, PRKY, SNRPG, PMF1-BGLAP, HGS, NMBR, RNF13, DMBT1,
TPMT, HNF1A, MAFF, FUS, NCOA3

Gene set: SW1417
